Organism: Homo sapiens
Source: MSigDB 2026.2.Hs, GO molecular function

Members (9):
CEL, CES1, CES2, LIPE, PLB1, PNLIP, PNPLA2, PNPLA4, RPE65

Set: GOMF_RETINYL_PALMITATE_ESTERASE_ACTIVITY
retinyl-palmitate esterase activity
Exact source: GO:0050253
